Organism: Mus musculus
Source: RegNetwork

Targets (10):
Bpgm, Invs, Pck1, Pck2, Pgam1, Pgam2, Pgk1, Pgk2, Pklr, Pkm

Regulator: Gm5506 (enolase 1B, retrotransposed)
